# TG(20:3n6/18:2(9Z,12Z)/20:3n6)

Organism: Homo sapiens
Source: Harmonizome dataset HMDB Metabolites of Enzymes
Set type: metabolite
Association: protein-metabolite associations by manual literature curation
Measurement: association by literature curation

Genes (34):
APOA1, APOA4, APOA5, APOB, APOC3, APOE, CD36, CEL, CES1, CETP, CPT1A, CPT1B, CPT2, DGAT1, DGAT2, LIPA, LIPC, LIPE, LIPF, LIPG, LPL, MGLL, MOGAT1, MOGAT2, MOGAT3,
MTTP, P4HB, PLB1, PNLIP, PNLIPRP1, PNLIPRP2, PNPLA3, PNPLA4, SLC27A1

Link: http://www.hmdb.ca/metabolites/HMDB53833
